Organism: Mus musculus (genes given as human orthologs)
Source: Harmonizome dataset MPO Gene-Phenotype Associations
Set type: phenotype
Association: gene-phenotype associations from phenotyping studies of knockout mice
Measurement: association by various assays depending on phenotype

Genes (109):
- ABCD1 (ATP binding cassette subfamily D member 1)
- ADCY5 (adenylate cyclase 5)
- ADH7 (alcohol dehydrogenase 7 (class IV), mu or sigma polypeptide)
- ADRA1D (adrenoceptor alpha 1D)
- AP4E1 (adaptor related protein complex 4 subunit epsilon 1)
- APOD (apolipoprotein D)
- APOE (apolipoprotein E)
- ARHGEF4 (Rho guanine nucleotide exchange factor 4)
- ATM (ATM serine/threonine kinase)
- ATXN3 (ataxin 3)
- BDNF (brain derived neurotrophic factor)
- CACNG2 (calcium voltage-gated channel auxiliary subunit gamma 2)
- CAMK4 (calcium/calmodulin dependent protein kinase IV)
- CDH23 (cadherin related 23)
- CKMT1A (creatine kinase, mitochondrial 1A)
- CLCN6 (Cl-/H+ antiporter 6)
- CLPP (caseinolytic mitochondrial matrix peptidase proteolytic subunit)
- CNR1 (cannabinoid receptor 1)
- COQ9 (coenzyme Q9)
- CPE (carboxypeptidase E)
- CPLX2 (complexin 2)
- CREB1 (cAMP responsive element binding protein 1)
- CREBBP (CREB binding lysine acetyltransferase)
- CRHR2 (corticotropin releasing hormone receptor 2)
- CYBB (cytochrome b-245 beta chain)
- DLG4 (discs large MAGUK scaffold protein 4)
- DRD1 (dopamine receptor D1)
- DRD2 (dopamine receptor D2)
- DRD4 (dopamine receptor D4)
- EHMT1 (euchromatic histone lysine methyltransferase 1)
- ESPN (espin)
- ESR1 (estrogen receptor 1)
- ESR2 (estrogen receptor 2)
- FA2H (fatty acid 2-hydroxylase)
- FKBP9 (FKBP prolyl isomerase 9)
- GAA (alpha glucosidase)
- GABRB3 (gamma-aminobutyric acid type A receptor subunit beta3)
- GALR2 (galanin receptor 2)
- GJB6 (gap junction protein beta 6)
- GJC2 (gap junction protein gamma 2)
- GLB1 (galactosidase beta 1)
- GNG2 (G protein subunit gamma 2)
- GPRASP1 (G protein-coupled receptor associated sorting protein 1)
- GRIA4 (glutamate ionotropic receptor AMPA type subunit 4)
- GRID2 (glutamate ionotropic receptor delta type subunit 2)
- GRIN1 (glutamate ionotropic receptor NMDA type subunit 1)
- GRIN2A (glutamate ionotropic receptor NMDA type subunit 2A)
- GRIN2C (glutamate ionotropic receptor NMDA type subunit 2C)
- GRIN2D (glutamate ionotropic receptor NMDA type subunit 2D)
- GSTA3 (glutathione S-transferase alpha 3)
- GTF2I (general transcription factor IIi)
- GTF2IRD1 (GTF2I repeat domain containing 1)
- HDGF (heparin binding growth factor)
- HEXA (hexosaminidase subunit alpha)
- HMGN1 (high mobility group nucleosome binding domain 1)
- HPRT1 (hypoxanthine phosphoribosyltransferase 1)
- HRH1 (histamine receptor H1)
- HTR1A (5-hydroxytryptamine receptor 1A)
- HTT (huntingtin)
- IDUA (alpha-L-iduronidase)
- IFNG (interferon gamma)
- KCNJ11 (potassium inwardly rectifying channel subfamily J member 11)
- KCNN2 (potassium calcium-activated channel subfamily N member 2)
- MECP2 (methyl-CpG binding protein 2)
- MFSD2A (MFSD2 lysolipid transporter A, lysophospholipid)
- MTM1 (myotubularin 1)
- MYG1 (MYG1 exonuclease)
- MYSM1 (Myb like, SWIRM and MPN domains 1)
- NLGN3 (neuroligin 3)
- NPY (neuropeptide Y)
- NR1D2 (nuclear receptor subfamily 1 group D member 2)
- NRCAM (neuronal cell adhesion molecule)
- OGG1 (8-oxoguanine DNA glycosylase)
- OTOP1 (otopetrin 1)
- PARK7 (Parkinsonism associated deglycase)
- PCSK1N (proprotein convertase subtilisin/kexin type 1 inhibitor)
- PITX3 (paired like homeodomain 3)
- PLAT (plasminogen activator, tissue type)
- PRNP (prion protein (Kanno blood group))
- PSIP1 (PC4 and SRSF1 interacting protein 1)
- PSTPIP2 (proline-serine-threonine phosphatase interacting protein 2)
- PTPRA (protein tyrosine phosphatase receptor type A)
- RETREG3 (reticulophagy regulator family member 3)
- RTN4R (reticulon 4 receptor)
- SELENON (selenoprotein N)
- SELENOP (selenoprotein P)
- SEZ6 (seizure related 6 homolog)
- SHANK3 (SH3 and multiple ankyrin repeat domains 3)
- SLC18A2 (solute carrier family 18 member A2)
- SLC38A10 (solute carrier family 38 member 10)
- SLC6A2 (solute carrier family 6 member 2)
- SLC6A3 (solute carrier family 6 member 3)
- SMN1 (survival of motor neuron 1, telomeric)
- SNAP25 (synaptosome associated protein 25)
- SP4 (Sp4 transcription factor)
- SSTR2 (somatostatin receptor 2)
- SYTL1 (synaptotagmin like 1)
- THRB (thyroid hormone receptor beta)
- TMC8 (transmembrane channel like 8)
- TNF (tumor necrosis factor)
- TPP1 (tripeptidyl peptidase 1)
- TRIB2 (tribbles pseudokinase 2)
- TRMT1L (tRNA methyltransferase 1L)
- TTLL4 (tubulin tyrosine ligase like 4)
- UBR1 (ubiquitin protein ligase E3 component n-recognin 1)
- VANGL2 (VANGL planar cell polarity protein 2)
- VDR (vitamin D receptor)
- WFS1 (wolframin ER transmembrane glycoprotein)
- ZC3HC1 (zinc finger C3HC-type containing 1)

Gene set: decreased vertical activity
lesser than average time spent jumping or rearing (Mammalian Phenotype Ontology, MP_0002757)
Link: http://www.informatics.jax.org/searches/Phat.cgi?id=MP:0002757
